# WAY-620365

Organism: Homo sapiens
Source: Probes & Drugs

Targets (8):
- RAB9A (RAB9A, member RAS oncogene family): biochemical pActivity 5.95
- KDM4E (lysine demethylase 4E): biochemical pActivity 4.45
- AMPC: biochemical pActivity 6.7
- FTL (ferritin light chain): biochemical pActivity 4.45
- MAPK1 (mitogen-activated protein kinase 1): biochemical pActivity 4.4
- GAA (alpha glucosidase): biochemical pActivity 5.6
- SMN1 (survival of motor neuron 1, telomeric): biochemical pActivity 4.9
- NPC1 (NPC intracellular cholesterol transporter 1): biochemical pActivity 5.55
